FYPO:0010051
Schizosaccharomyces pombe, PomBase single-locus phenotype annotations

Identifier: FYPO:0010051

Genes whose perturbation gives this phenotype (6):
- bub1 (protein kinase Bub1): bub1delta (deletion, Chromatin immunoprecipitation experiment) PMID:40520116; bub1delta (deletion, microscopy) PMID:40520116
- mug165 (protein mug165): mug165delta (deletion, microscopy) PMID:40520116
- nts1 (protein Nts1): nts1delta (deletion, Chromatin immunoprecipitation experiment) PMID:40520116
- png3 (protein Png3): png3delta (deletion, microscopy) PMID:40520116
- set2 (histone lysine H3-K36 methyltransferase Set2): set2delta (deletion, microscopy) PMID:40520116; set2delta (deletion, Chromatin immunoprecipitation experiment) PMID:40520116
- sgo2 (shugoshin Sgo2): sgo2delta (deletion, microscopy) PMID:40520116
